Organism: Mus musculus
Source: singleCellBase
Tissue: Vaginal tissue and spleen

Markers, PMID 31189952 (2):
Cd19 Sdc1

Cell type: Plasmablasts, Vaginal tissue and spleen
Papers: Migrant memory B cells secrete luminal antibody in the vagina
